MP_DECREASED_KLRG1_POSITIVE_NK_CELL_NUMBER
Mus musculus, MSigDB 2026.2.Mm, Mammalian Phenotype Ontology

decrease in the number of KLRG1 positive NK cells that represent a maturation subset of NK cells and is linked to NK cell proliferation

Exact source: MP:0012768

Members (8):
Cnot4, Tmem127, Trappc9, Arpc1b, Il18bp, Gmds, Duoxa2, Sik3
